Organism: Caenorhabditis elegans
Source: Gene Ontology annotations
Aspect: biological process
Evidence codes: ISS sequence or structural similarity

Genes annotated directly (1):
- pgap-2 (Post-GPI attachment to proteins factor 2): involved in, ISS

GO term: GPI anchor remodelling
Any process leading to the modification of the GPI-anchor after its transfer and attachment to a protein.
Identifier: GO:0120574
Parent terms: is a protein maturation; part of GPI anchored protein biosynthesis
